Organism: Mus musculus
Source: Alliance of Genome Resources disease annotations
Evidence codes: IEA electronic annotation

Associated genes (1):
- Reep1 (receptor accessory protein 1): implicated via orthology, IEA based on REEP1 (Hsa)

Disease: autosomal dominant distal hereditary motor neuronopathy 12
An autosomal dominant distal hereditary motor neuronopathy that has material basis in heterozygous mutation in the REEP1 gene on 2p11.2.
Identifier: DOID:0111205
Synonyms: DHMN5B; DHMN VB; distal hereditary motor neuronopathy, Harding type VB; distal hereditary motor neuronopathy type 5B; distal hereditary motor neuronopathy type VB; distal hereditary motor neuropathy, Harding type VB
Parent terms: is a autosomal dominant distal hereditary motor neuronopathy
